# gei-11 (snRNA-activating protein complex subunit 4 homolog) (part 2 of 2)

Organism: Caenorhabditis elegans
Source: TF2DNA, genes with a predicted binding site upstream

Predicted targets, continued:
mex-3 imp-2 F23A7.8 grd-8 B0261.8 pqn-90 fbxa-161 lin-45 swt-4 mps-1 W09D6.4 Y67D8B.1 col-94 cox-19 srh-141 srh-4 clec-90 rog-1 cld-1 col-9 F35A5.8 miro-2 ttr-21 hpo-29 Y39A1A.22
srx-87 F53H2.3 dhs-23 fbxa-51 sws-1 ucr-11 nlp-68 dif-1 M163.9 F19B6.3 ZK899.3 exc-6 T25G12.1 otpl-5 F10E9.11 arcp-1 F07B7.1 lgc-14 duxl-1 ify-1 T13F3.8 poml-2 Y57G11B.2 Y41D4B.15 ets-10
fbxa-88 W03F9.3 gcy-35 ppm-1.H rig-5 Y38C1BA.4 T11G6.5 C45H4.13 F12A10.1 C41C4.9 acp-6 F26A1.6 npp-11 Y39A1A.17 B0001.5 mapk-15 col-90 C01C10.2 str-85 unc-62 K12C11.1 Y37E11B.9 dpf-5 F43G6.17 epg-7
C06A12.8 21ur-12313 csp-1 F13H10.9 tnsl-1 fbxc-4 F10G8.1 Y55B1AR.2 ncl-1 sec-8 C49C3.8 B0393.9 ZK686.1 flh-1 idpp-7 C41H7.9 W05H5.2 Y47G6A.25 idha-1 Y95B8A.6 bag-1 srw-138 glb-17 srj-26 C10A4.3
F36A4.1 ift-20 ZK637.4 F21D9.2 rpl-36A epic-2 micu-1 snb-1 K02E10.4 bra-1 spr-4 T23F1.3 Y54E5A.8 srx-10 T01G5.8 fbxc-35 F15B10.3 F52E1.17 npr-14 hpa-1 lgc-46 ptr-25 srh-298 gcl-1 pqn-54
Y53G8AM.4 ceh-20 R02F2.5 C14E2.3 srg-51 C01B4.8 fbxa-15 C14A6.7 Y40H7A.10 sel-10 R04B3.3 R08E3.3 Y43F8C.13 C04F12.12 hsp-6 tba-4 K02F2.5 math-18 nssp-44 git-1 F37A8.1 klp-12 F19C6.2 panl-2 F54D12.2
inx-5 C04E12.2 him-6 T07F12.1 lin-29 asd-1 fbxb-70 K07A1.5 mltn-5 agmo-1 gtnt-7 C38C3.6 srbc-33 Y6E2A.10 dcs-1 math-10 ascc-1 aat-2 wrt-10 apm-1 Y59A8B.8 Y22D7AL.1 D2096.10 srt-28 clec-182
srz-29 sri-69 rbpl-1 scly-1 elo-9 F55H12.3 shc-3 ads-1 pqn-8 sdz-34 vem-1 T10B10.9 K02E10.6 ceh-17 oac-25 eya-1 F57E7.4 cmtr-1 C04G6.6 ceh-19 ttr-51 flp-7 W02C12.2 ssq-4 str-118
asp-1 dhhc-4 srj-22 maoc-1 col-130 drl-1 mcrs-1 C47A4.5 F56F10.2 fbxa-95 rhr-1 C04F5.8 F41G4.5 tdc-1 btb-13 sri-36 cex-1 chk-1 Y18D10A.4 hsp-16.41 tsn-1 Y60A9.3 fbxb-59 btb-8 npr-22
C50E3.7 lrx-1 pdl-1 R11.3 his-70 dhs-11 dod-19 unc-27 madf-9 Y53G8B.2 srt-23 fbxa-159 Y56A3A.33 Y23B4A.1 rack-1 T07A9.12 ccpp-6 hsr-9 rsp-6 osm-5 C15C8.6 sma-6 F47G6.3 col-169 K12B6.8
srd-66 ZC434.9 nstp-8 clec-193 gpap-1 F55E10.5 unc-51 vps-35 nhr-34 F35F10.6 W07G1.7 ltah-1.2 M01E5.3 ZK813.6 C37C3.11 F46H5.7 flp-5 sre-37 perm-2 puf-4 C15B12.8 Y53G8AM.2 C30A5.16 H03E18.2 tat-4
zmp-6 fbxa-211 sco-1 nhr-102 pqn-62 C30E1.2 K02B12.2 F58F12.3 F01G4.4 tlk-1 nhr-6 efn-4 srh-67 K01A2.10 duox-2 ptr-16 snf-1 C06A5.2 afmd-2 frl-1 C24A8.6 ZK1127.5 K09H11.4 idpa-2 H01G02.1
clec-188 F19B2.6 srw-54 crls-1 fbxc-3 M03A1.3 C40H5.2 C18D4.3 npr-25 cnc-11 pcp-4 lpr-6 cdl-1 pde-2 col-92 dhs-4 hrpr-1 grl-13 let-19 K11E4.6 21ur-12337 bcf-1 air-2 rsl-24D1 R02D5.9
erfa-1 Y54E10A.10 F58G1.7 R13A5.7 T16G12.6 W08E12.2 cpd-1 Y57A10C.9 K08D10.10 ZK112.3 Y39A3CL.4 manf-1 T26C12.1 T11G6.3 T28D9.12 cki-2 ZK899.2 srh-51 Y73F8A.20 grd-9 T05H4.3 scpl-3 F36H9.2 R07B1.6 pgm-1
F44A6.4 Y49F6B.12 irld-57 C48B6.2 Y22D7AL.10 rig-6 srw-20 F59E12.1 ntl-2.1 tmem-135 C34H4.5 rpl-31 tag-266 gpc-2 col-156 K04G7.1 K06B4.3 T06A10.106 lgc-5 twk-28 R12B2.2 C04C3.9 vab-10 ZK287.7 Y57G11C.33
odr-2 srh-36 nmgp-1 srh-170 clec-45 F49H6.8 cdka-1 msp-50 F01D5.5 mrps-18.C cwp-5 M04B2.7 elmd-1 srbc-22 W04A8.6 mai-2 ndx-2 C17B7.2 B0554.3 asp-18 nep-16 ZK836.3 par-5 Y54F10AR.1 srh-118
rpl-21 best-26 spt-5 Y102A5C.4 cbn-1 snf-6 pgp-13 lonp-2 F49D11.10 chc-1 ceh-100 srbc-21 mab-20 C17G10.7 srt-13 col-150 F08G12.3 ubc-22 nssp-88 nol-53 use-1 col-97 K10F12.7 oac-12 pudl-2
ZK355.2 vha-12 unc-2 fbxa-64 F40G9.18 nrfl-1 C55B7.3 lips-1 npp-16 lgc-54 F59H6.14 tig-3 K07C11.8 ZK637.15 srv-15 C25A1.1 D2007.3 sql-1 dpf-6 C23H5.8 hrpa-2 unc-83 ZK662.5 F54C9.9 ooc-3
T01C8.2 B0284.3 T02E9.5 K01D12.8 fbxa-80 C30A5.10 wrt-4 gcy-12 twk-13 T08D10.5 Y41E3.19 srd-54 bli-6 clec-31 C32D5.12 T27A8.3 srw-43 ben-1 M117.3 C33E10.5 nol-6 Y110A2AL.6 C06C3.10 E03H12.9 hlh-6
T06E6.10 Y49F6B.6 C06C3.7 B0244.10 F59D12.3 fbxa-60 tyr-5 C18A11.4 pssy-1 oac-39 T24D1.2 str-61 fbxb-62 bgnt-1.2 Y47G7B.2 C50F2.2 ddx-19 F14F9.6 T25B9.6 clec-132 fbxa-102 pdxk-1 F56C3.5 slc-9B.2 C14E2.6
F21D9.11 ncs-5 shw-1 C27H2.2 C04E7.1 K05D4.9 otpl-8 T03F7.5 mgl-1 F48E8.8 K08H10.6 Y82E9BL.5 F54D12.4 spds-1 ttr-13 egl-30 ZK1053.2 srw-111 ZK637.12 moc-3 Y48C3A.1 prkl-1 T21G5.1 T24D5.6 F48G7.13
F54E4.3 Y41E3.7 F43D2.6 W01A11.1 sri-37 Y6D1A.1 Y113G7C.1 let-4 F21F3.6 fbxb-92 W01A8.6 C16C8.14 dsl-1 srh-42 trmt-10A C48E7.1 Y37H2A.13 K01A11.3 Y38H8A.1 emc-6 C33E10.8 rplp-2.2 C15C8.4 ZK218.7 hmg-20
hop-1 ins-12 C35D6.4 srx-14 M110.9 C16D2.3 T01D1.3 bah-2 nhr-14 unc-76 R11G10.4 F41G3.5 dpy-8 Y69A2AR.22 T07H3.7 T06G6.3 srd-1 spat-2 F25E5.9 srx-39 try-3 mut-7 abf-2 ubh-4 F26H11.8
aakb-1 F18E9.7 C09G12.17 ptr-15 zwl-1 tbx-43 clec-37 fbxb-43 dock-11 F22D3.5 R07B1.13 F09C6.13 T25G12.2 nhl-1 C26D10.6 cest-7 chs-2 F38A6.5 grdn-1 xrn-2 tat-5 F36A2.7 B0001.7 shc-2 taf-7.2
mrps-11 unc-55 ent-2 C10B5.1 C10C6.7 nmur-2 tag-280 K06A1.2 T28F3.8 R09A8.1 abhd-5.1 cec-5 dhgd-1 C30H6.5 flp-13 fbxa-86 C45G9.4 C36B7.2 nhr-171 F36H9.5 irld-19 flp-17 F54F7.3 T22E5.7 R04E5.7
Y75D11A.3 srbc-36 acbp-7 tbc-20 fbxb-51 nlp-43 atgp-2 pap-1 R119.3 F42G10.1 fubl-2 srd-56 tre-1 clik-2 sru-24 unc-30 lgc-38 ZK1290.13 R09D1.14 C05B5.11 srg-19 F45D3.2 taf-12 ceh-8 C06H5.14
E02H4.2 R155.3 ZC449.5 eif-3.D thum-1 F20E11.18 cogc-3 C03B1.4 F57B1.5 M04G7.1 nhr-96 T25B9.5 srh-240 abts-3 Y39G8B.1 C34B2.4 BE10.5 lgc-44 C03B1.13 K09H9.7 npr-30 wee-1.1 R05G9.5 W09B6.5 Y52B11A.20
cids-2 C14A6.13 hsd-2 F13D2.1 ZC262.2 acr-8 C06E1.7 W02D7.6 srd-50 spp-7 gpa-11 mtm-6 clec-239 C31B8.12 ZC190.8 adh-1 srd-16 W10G11.19 lis-1 B0545.4 C16D9.8 idpc-3 egc-1 dve-1 srlf-2
snx-17 AC7.3 cal-5 hog-1 C50B6.9 ptr-2 srh-244 srh-275 ZC262.1 Y43F8C.15 F53A9.8 cnx-1 Y71H2B.4 faah-6 C27D6.3 fbxa-165 egrh-1 kel-10 Y38E10A.14 Y46G5A.39 ifta-1 nssp-20 pph-6 ace-4 Y52B11A.10
F21A9.1 daf-41 Y73F8A.35 hrg-11.2 cyp-33E3 dnpp-1 W04G5.5 F14H3.9 srh-279 tab-1 nuo-3 fnta-1 unc-32 elpc-2 C40C9.3 F33D4.4 spcs-2 rgs-5 hlh-30 dpy-5 F31D4.2 srd-53 helq-1 chtb-3 R07E5.4
rab-37 W02D9.7 C39B5.5 Y4C6B.1 C18H7.14 nhr-124 F32H2.12 T24C12.4 F53F1.4 snt-3 sftb-1 F14F8.9 fbxb-37 F49E2.5 sra-39 cyn-10 acs-11 fath-1 C50F4.6 M199.8 rsa-1 eppl-1 Y54G2A.50 F49H6.15 pqn-48
T24F1.4 lag-1 cdf-1 Y39A1A.20 ZK355.3 col-72 F01F1.15 msp-56 Y54E2A.5 ZC132.2 sdhb-1 F17C11.4 ZK84.1 T08D2.8 mec-2 F48C5.2 irk-1 best-24 his-74 srh-292 R08D7.4 cpn-4 F53C3.3 gtnt-5 F35A5.2
W08A12.2 ins-24 nhr-213 C47C12.2 ugt-20 T25B9.8 C12D12.3 adr-1 ugt-25 mrpl-1 hil-4 nhr-256 Y43F8C.18 lat-1 B0563.5 C07A9.5 K07H8.11 F59H6.3 F38H4.3 calf-1 str-173 dad-1 F23B12.7 nlp-26 best-22
phka-1 F35D2.3 nhr-222 gab-1 ric-19 fbxa-99 F10D11.2 C25D7.10 clec-264 H12I13.2 exc-7 wapl-1 Y43F8B.3 T20D4.17 F29B9.12 F42A10.5 sru-2 srh-299 T21H3.5 B0507.2 W06D11.2 K01A12.2 rpt-5 C52G5.3 C46H3.3
slo-2 moe-3 fbxa-182 lsy-12 unc-119 gmap-1 ZK1086.2 cyp-34A1 F12F6.2 nhr-226 taf-13 K03D3.2 lin-37 col-124 C11D2.7 W06F12.2 K02A2.5 lin-40 F59D12.5 W06G6.11 ast-1 ZK512.4 dnj-1 CE7X_3.1 C06G3.3
C48B4.11 C23G10.11 F26E4.7 Y26E6A.3 F09G2.8 fld-1 clec-206 nssp-16 evl-14 F47B8.8 C01G10.14 C18H7.13 Y75B8A.37 syp-3 immp-2 R10D12.7 sru-23 Y40B10A.5 Y27F2A.10 F10D7.5 abts-2 C42C1.3 ZK470.6 zmp-1 srh-123
F54B11.7 clec-128 vamp-7 Y39A3CL.3 R03E9.2 cope-1 glr-1 utp-14 C33B4.5 pno-1 hmg-3 T16G1.9 nspd-6 mcm-7 siah-1 coa-3 oac-17 vit-6 C05C8.5 dlk-1 ZC404.1 cyp-37B1 tag-77 fbxb-18 F49E10.2
ife-5 ZC581.7 oac-35 srbc-24 R11G1.2 T23B3.2 Y65B4A.8 Y62H9A.7 nas-33 ZC132.3 F29D10.2 mog-7 fbxb-85 T24E12.11 F22H10.6 T12A2.3 F46A8.8 col-113 div-1 nhr-140 sru-28 F42A9.6 clec-51 col-48 Y15E3A.4
F09E5.7 pfd-3 ttr-16 C50E10.2 C49F5.5 F49F1.11 repo-1 ndub-11 spat-3 T04D3.5 phat-5 sto-1 R04F11.2 D1054.3 pmk-3 C29H12.6 nca-2 appg-1 mut-15 fbxa-148 C06E8.5 R02F11.2 hlh-29 Y77E11A.7 pdtf-1
ufc-1 K10B4.3 C14A11.5 F21A3.11 F46C8.1 T25D10.4 drsh-1 ndx-4 C26H9A.3 ham-2 epic-1 col-180 kel-3 fbxb-20 ZK822.9 Y59H11AR.4 C53C11.2 fpn-1.3 str-185 col-96 W01C8.5 tba-5 F36G9.13 F59B10.4 col-51
W04B5.3 VB0393L.2 K05F6.10 Y57A10A.31 F09B12.7 dnj-19 clec-126 T10F2.5 C53A3.1 H10D18.5 srx-90 F22D3.4 slc-36.5 acr-18 Y34B4A.7 M03F8.5 lipl-3 sam-4 M04F3.2 W10D9.2 Y38A10A.2 etr-1 F22G12.4 npp-19 clec-207
nsph-1.2 dyc-1 fip-5 D1005.5 Y105E8A.21 ddx-27 ZK1320.9 egl-26 nspd-8 adr-2 nssp-59 T06A4.1 arx-2 unc-11 T21E8.4 acs-1 F38H4.6 Y47G6A.13 C45G9.14 ZC581.3 Y39B6A.27 Y48E1C.2 twk-40 M70.5 M01B2.8
F14D7.8 dma-1 jip-1 C03C11.1 rho-1 F17B5.8 glrx-3 plp-1 ife-3 glb-34 unc-24 fipr-10 W03C9.8 psf-1 mua-6 D1046.2 T10G3.1 Y22D7AL.9 nspe-5 pals-31 T24A6.1 F45E10.2 gcy-33 nhr-193 F48G7.5
Y47H10A.2 mrps-15 Y105C5B.9 nrde-2 C54C8.3 C15C6.1 tbx-11 hsp-4 ZK721.3 Y46G5A.36 T05A1.5 sid-2 fbxa-65 mek-2 C04B4.6 gck-1 lgc-31 nssp-13 hhat-1 twk-43 nssp-46 tni-3 irld-7 F08F3.4 twk-48
cutl-8 oac-23 D1046.16 tag-340 pgl-2 C04E6.8 cng-1 numr-2 sel-1 srg-15 myrf-2 nhr-164 ceh-30 F26D10.13 Y43F8C.5 zig-8 fbxb-39 F10G7.10 C09E7.9 W02D7.5 tufm-1 K11H12.4 Y54F10AM.11 npp-8 ard-1
spe-41 gcy-31 nhr-66 C09E8.4 nuo-5 srbc-20 str-13 Y39B6A.34 C07A9.9 cyp-31A3 noca-1 srbc-7 pugs-10 faah-4 dyn-1 W05B2.7 hda-6 knl-3 cal-6 pho-12 srx-22 rnf-5 Y25C1A.13 nlp-63 Y65A5A.1
F46H5.4 W03D8.5 lron-11 erd-2.1 D1086.3 clec-127 mrpl-44 T21C12.8 srh-190 lin-26 C01F1.5 srz-83 zhit-1 dsb-2 pals-16 pos-1 cyl-1 glna-1 gbb-2 C47F8.1 let-607 C17B7.14 K09D9.3 snu-23 H41C03.2
gpr-2 trpp-11 gldi-8 kbrl-1 cee-1 T24D3.2 ZC449.8 R02E4.1 D2005.1 F29B9.11 mtm-5 mmad-1 cyp-13A5 Y39F10C.1 iff-2 ZK930.5 C34C6.3 Y38A10A.11 tmc-2 F32B5.6 glo-4 Y105E8A.24 Y49F6B.14 lit-1 Y71H2B.11
spe-9 T12A7.10 ztf-6 R05D3.5 T20D4.20 H40L08.3 Y54G2A.72 Y49E10.18 ins-13 T10B5.8 F36H9.1 twk-10 tep-1 F56H6.7 glb-19 C45B2.2 C27C12.1 21ur-15364 tos-1 B0563.8 T27D12.6 str-113 skr-14 orc-1 T16A9.3
F46C5.10 hus-1 C45G9.11 spcs-3 rac-2 npr-33 Y75B8A.34 npr-8 prhg-1 F53B1.2 tipn-1 mps-3 Y2H9A.6 wbp-2 nspa-4 srh-187 ZK1290.15 R03H10.4 kat-1 Y17G7B.12 apm-3 sel-12 C06G1.5 F45D3.3 pph-7
K08E7.8 C39B5.6 fubl-4 C17F4.11 C24G6.8 F59B1.2 tac-1 unc-94 rgr-1 C34C12.8 T20D4.9 Y54G2A.40 Y113G7A.16 ntl-4 ZC53.1 lgmn-1 mdt-18 F20D6.2 otpl-3 men-1 sec-61.A flp-15 rpb-2 srh-301 srw-83
F35C12.3 F11A1.2 znf-474 F14D7.14 Y53G8AR.8 F39F10.4 ins-19 W07E11.1 F52H2.5 scl-3 srg-20 dat-1 jmjd-4 prp-31 ncs-2 fip-2 T15B7.1 T16H12.9 rpl-13A dhcr-7 chst-1 ugt-9 usp-3 T11F9.13 snf-10
F22E5.13 F57B9.3 lin-13 grd-11 F08G12.11 srh-68 lurp-3 C30E1.6 F13A7.12 srh-69 nlp-91 F53F8.5 mrpl-45 ceh-34 cpg-20 fkh-5 T22C1.8 B0228.6 sdz-10 Y50E8A.11 secs-1 F08G12.1 R02C2.1 nspe-6 mltn-9
ins-4 hpk-1 dnc-6 nas-24 F19C6.5 F23H12.3 srg-47 T14B4.1 C31E10.1 Y116F11A.1 M03C11.3 mca-1 kin-4 C01F1.6 K11H12.1 clp-7 C06B3.6 Y32B12A.5 Y108G3AL.2 C05B5.16 dnj-5 C08H9.16 C05G5.3 asna-2 gcc-2
col-185 swah-1 spe-8 F35D11.4 panl-3 Y41G9A.10 try-6 hsp-3 str-231 mfsd-6 irld-27 srz-47 R05H5.4 C44C1.1 ZK484.7 srd-68 srh-17 math-30 F19C7.3 cup-15 F43C1.7 D1069.3 srg-44 F48E8.2 Y47G6A.21
zyg-11 hrpf-2 K02E7.4 nhr-253 W04A8.2 C29F3.3 F20A1.6 C03C10.2 slcr-46.3 F41F3.3 fre-1 fip-6 C24B5.4 Y6G8.2 srx-43 F10E7.1 glb-29 F26B1.5 egl-9 F07H5.13 dph-1 grd-15 intk-1 B0457.2 F20E11.17
K12G11.6 snpc-3.3 T05B4.10 R06B9.5 W01D2.3 F35E2.8 fbxa-59 C25G4.3 dhhc-1 igdb-3 Y43F11A.4 Y26G10.6 sqv-1 M01G12.9 sdz-30 K06H7.1 vet-2 C52A11.3 ostf-4 him-5 lsl-1 Y51H4A.1 mtpn-1 vha-15 nmt-1
rrsr-1 F39G3.3 gcn-2 K12H4.5 nstp-10 srx-31 mec-15 R07E3.4 Y40C7B.4 txt-8 scl-2 W10C8.3 srw-120 F28C10.3 slc-25A51 B0024.3 sams-1 clec-215 ceh-36 F52G3.5 npr-6 fahd-1 C02G6.3 F16H6.5 mogs-1
fox-1 C25H3.17 ugt-53 M142.5 C55A1.6 abhd-11.2 K10D3.6 C50D2.1 unc-70 magu-3 F40G9.5 oac-15 lin-2 C36B7.6 spig-3 F37A4.6 msp-81 F01D5.10 F46B6.5 D2007.2 W07A12.8 nhr-291 F35D2.6 cox-5A F46B3.1
mboa-7 F54H12.5 C16A11.3 hmgs-1 Y26G10.5 plc-1 C32D5.8 F47F2.2 pid-2 sars-1 T27A10.2 sdz-33 gtnt-46 clec-167 hinf-1 fbxa-174 C31H5.5 rad-54.L K09C6.6 folr-1 cgt-3 H06I04.6 col-171 C44B7.7 F46F5.4
C25A6.1 ZK353.5 ubr-4 fbxa-188 F55C7.2 egl-18 irg-2 Y38F2AL.12 W08A12.3 F54B8.1 srg-37 emb-27 F56H11.2 str-255 Y71F9AL.12 F10G7.9 frpr-19 Y19D10A.8 tag-250 tbc-18 T21E8.6 EEED8.15 M153.3 nhr-118 mrpl-35
C37C3.10 spe-18 nrf-5 col-138 smap-1 F58H1.5 catp-5 ints-8 nhr-1 T15D6.5 lgc-15 lido-6 fbxa-18 M106.3 istr-1 Y71G12B.18 Y55B1AL.1 T10B5.2 sek-3 W09B7.1 C11H1.5 mdf-1 srh-116 faah-5 tag-123
F14F7.7 irld-49 Y18H1A.9 nhr-114 B0025.5 noca-2 spig-4 T04C12.11 cah-1 lron-1 ZK1236.1 K08D8.7 snpc-1.4 taf-8 C50H11.13 nhx-1 gfrl-1 srv-24 C56E10.3 C50C3.5 H04D03.2 D1086.5 rpl-22 Y113G7B.11 gadr-5
Y48A5A.3 T05B11.7 nhr-156 C09G9.8 irk-2 C18H7.12 srj-20 C35B8.3 Y37E11AL.12 R144.3 kqt-3 cld-9 fkh-8 rif-1.2 srw-112 ent-1 C46E10.2 ccb-1 Y47D9A.5 srbc-83 prde-1 his-13 nhr-107 cyts-1 dct-10
W09D10.4 C40A11.4 ZC84.1 F09A5.3 tdrd-3 aagr-3 unc-82 ckb-1 npp-2 tmem-107 Y66C5A.1 C02B8.12 hse-5 let-765 ser-1 R03H10.1 fbxa-67 T16G1.18 aakg-5 W03F9.9 set-2 W04G5.10 nspd-9 gex-3 C47E12.12
bath-3 chil-11 maph-1.1 abcf-2 lgc-35 meic-1 chtb-1 scl-20 bus-24 ceh-53 VZK822L.2 aass-1 F14B6.2 21ur-15455 pdf-1 Y47A7.2 prmt-6 rab-19 Y57E12AL.2 ztf-31 K11E8.7 ucp-4 rrf-3 npp-27 pezo-1
W02D3.4 ptb-1 irld-52 Y57G11C.31 T07D3.5 rab-14 M116.2 F15D3.4 pac-1 rad-8 ZK1053.7 sre-2 rabr-2 rpl-36 Y37H9A.2 K08D8.1 clec-125 B0238.15 fbxa-128 srt-42 R10E8.6 cks-1 unc-13 F26G1.11 C40H1.8
ceh-10 epn-1 mec-4 rps-21 fbxa-176 nhr-46 F18G5.1 lsm-6 malt-1 mrps-18C K09C4.10 vha-7 Y27F2A.8 hum-8 rga-2 K10D2.5 T04A6.5 F47B7.5 K07D4.5 pgam-5 T09B4.3 arg-1 par-3 tofu-5 plrg-1
lcmt-1 trpl-5 gon-4 sqv-4 W07B8.3 rpn-9 nssp-79 mcm-6 F11A5.13 psr-1 aqp-3 C16A11.4 kin-33 C13A2.3 pir-2 R04B5.11 pfn-2 C03F11.2 lron-5 Y43D4A.1 F19G12.11 mekk-3 madf-11 col-122 aqp-8
ttr-3 rol-6 C39E6.2 nssp-51 somi-1 tmem-39 ivd-1 T02E1.7 nssp-60 srz-62 lem-3 Y73B3A.13 rpsa-1 lips-9 F42A9.11 sca-1 unc-47 ceh-40 F44F1.6 rsp-2 zmp-2 K09C6.10 oxy-4 cil-7 Y47D9A.4
C16C10.4 nrde-3 C49F5.8 pph-1 skr-7 F19G12.2 C34E7.3 ZK993.2 irld-67 mrpl-10 K02F6.8 plk-1 W10C8.4 ttr-17 rps-7 C18E9.7 Y54C5A.1 tomm-20 21ur-4153 F17A9.4 F14H8.8 sap-49 scrm-3 fip-4 srsx-36
bed-3 ilys-2 srxa-10 magu-2 R03D7.15 osm-8 H18N23.2 vha-10 sds-22 Y38F2AR.12 nspa-5 kin-6 F56D6.13 Y57E12AL.1 mup-2 elpc-4 EGAP4.1 clec-262 pigb-1 C31H5.6 clec-205 C14C6.12 T21B4.15 cor-1 amx-3
cacn-1 T26A8.3 clec-44 fbxb-78 dlc-3 F35F10.4 nhx-6 T12G3.4 dhs-18 R13A1.10 daf-31 enri-2 ceeh-1 dpy-11 fbxo-11.2 twk-1 his-40 ttr-57 rpl-27A F37C4.5 B0272.3 unc-44 srlf-9 Y7A5A.9 scav-1
Y61A9LA.3 nhr-44 unc-54 F09E10.6 ddr-2 F10E9.4 F31E9.6 T20F5.6 R01B10.3 srv-11 R03H10.5 R11F4.1 ugt-34 F53C3.7 srbc-77 fbxa-163 php-3 Y116F11B.11 rgs-8.2 pha-1 R07E5.15 T28D9.1 mtre-1 D1086.1 srh-269
ttr-53 sri-40 spe-27 M02F4.3 C34B4.2 W03C9.2 F11C1.10 B0563.1 BAH-4 srx-114 K02E2.8 R07E5.6 Y43F8B.18 smrd-1 pdcd-2 col-43 K09F6.9 srh-122 stam-1 K12H6.12 cars-1 irld-29 K07B1.8 F35G12.5 pdhk-2
F13C5.1 Y4C6A.3 T09B4.7 mob-2 ceh-82 par-2 mesp-1 M03E7.1 flwr-1 Y38H8A.7 T26E3.8 ptr-11 eri-9 phf-15 rnp-1 nduv-2 F52B11.2 F32H2.7 T07A9.14 Y48G10A.2 nuaf-3 hlh-2 T07E3.4 ric-4 fkb-4
unc-73 F54B11.5 Y60A3A.16 M04D5.1 par-4 Y47D3A.21 phlp-2 C34F6.1 nab-1 spp-22 klp-3 T22C1.9 nlp-66 F56C11.5 vha-1 cysl-3 wdr-23 Y60C6A.1 C30E1.8 ZK666.2 ncbp-1 srv-4 srh-178 tub-2 Y111B2A.27
T26G10.9 ostd-1 trip-4 clp-1 C41D11.3 Y43F8B.24 cest-25 T02B11.8 F59A6.12 F22E5.12 F11C7.2 prcc-1 F44G4.7 srx-122 nhj-1 W09C3.3 C08F8.13 C23G10.1 rab-21 col-8 mca-3 flp-19 T07G12.8 dpy-20 F40A3.6
T21D12.12 B0554.4 alg-4 vps-4 F42G8.8 tag-115 nep-9 F49B2.6 alfa-1 str-267 chtl-1 C01A2.4 unc-97 C34C6.10 dph-2 kvs-5 ape-1 Y49F6B.9 madf-1 cox-4 clec-157 cpi-1 F16H6.9 T07H3.10 fut-1
nep-17 nhr-64 W05F2.4 clec-172 clec-42 bcmo-2 Y57A10A.8 lir-1 F35B3.1 cah-2 K10D11.4 clec-224 syx-5 comt-5 F16B4.6 clec-99 rpb-10 drd-10 ssp-35 ZC15.5 B0511.12 W08G11.3 skp-1 dnsn-1 C17B7.4
zif-1 mrpl-23 ser-4 F35H8.12 srh-290 K04G2.4 ZK180.5 21ur-14916 srg-67 K09E2.2 F40G12.5 srh-135 B0261.6 fitm-2 flp-9 Y69A2AR.1 tba-2 VM106R.1 R08E5.1 psa-3 pcyt-2.1 nssp-77 srt-6 pbs-1 acr-11
F26B1.8 W04B5.5 K07E3.1 hex-4 gtnt-21 rbg-1 Y51B9A.6 W05H12.4 mrt-2 ncs-3 K01A2.12 C16C4.17 K09H11.6 rrc-1 exc-4 T10C6.6 Y25C1A.2 Y92H12A.5 cls-3 fbxc-2 ZC443.2 inos-1 nhr-225 odr-3 Y48G1BM.7
fbxa-112 C15C8.5 set-19 dop-4 col-119 pcp-5 tsp-4 C45H4.18 vpat-1 pitr-1 T27A10.6 F19H6.5 glh-2 skpt-1 cle-1 swsn-9 M05B5.7 K08H2.10 Y43F8C.7 lgg-1 smg-4 str-103 F45F2.11 F59A1.11 lin-35
attf-4 H04M03.11 cror-2 C33F10.12 rpl-14 daf-42 D1007.15 spr-5 T04A8.7 mboa-1 F53E10.1 cest-30 R02D5.8 Y57G11C.5 C34F6.5 F37C12.18 T08B2.3 mig-22 Y38E10A.9 Y61A9LA.7 fsn-1 pcf-11 kola-1 B0294.1 Y105C5A.1272
col-95 daf-10 K09H9.9 str-43 clec-140 lpr-7 smd-1 K02C4.5 fig-1 clp-8 nhr-127 mrps-12 T22B3.3 trm-1 srpa-72 T23G5.2 C33H5.13 ash-2 gst-23 Y46H3C.6 gsa-1 Y57G11C.51 C07E3.8 nsun-1 gex-5
F35E8.6 Y17D7B.4 F53C11.5 T04B2.7 shc-1 T10D4.15 W09H1.1 srd-49 ssp-19 noa-1 F20C5.5 F16B3.2 F43E2.6 Y7A5A.1 C14B9.10 tofu-7 F53C3.1 F39D8.3 M01F1.4 Y47G6A.29 taf-11.1 samt-1 Y66A7A.4 F22F1.2 srj-7
klp-15 cyp-14A5 irg-3 vps-13D M03B6.5 egl-21 Y105C5A.1268 skr-3 ehs-1 K06B4.4 tct-1 Y57G11C.14 Y51A2B.16 DC2.5 srw-107 F09C12.8 ssu-2 egl-27 F58D2.4 slc-17.9 ndx-7 Y49F6B.8 col-183 F30F8.9 Y9C9A.16
fbxc-34 ech-6 R05D3.3 C43H6.6 spp-13 F54B11.8 spig-6 dom-3 F56A4.10 F20B6.5 R05D7.3 kreg-1 spl-3 col-80 D1086.10 abu-4 mps-4 F57B9.1 C24H10.3 T03D3.5 Y51A2D.18 efl-3 asp-13 cec-1 K04H4.5
F44E2.10 flp-33 ZK688.5 vap-1 clec-24 nhr-149 W08F4.3 F35H8.1 W08G11.1 C48B4.9 D1007.3 lin-9 Y38E10A.8 twk-7 Y47H9C.12 D2092.10 spe-36 B0507.4 M01E5.4 JC8.7 imp-3 abu-11 F14B4.1 F15A4.2 golg-5
R52.6 crt-1 F54B8.4 F08F1.3 mrpl-36 T08D2.5 flp-23 cwf-19L2 cra-1 ZC317.2 Y82E9BR.6 nhr-214 C18D11.6 enpp-1 dre-1 clec-122 srh-252 nssp-80 nlp-52 ppfr-1 srx-66 Y77E11A.3 Y38C1AB.5 srsx-37 F53B1.8
coq-3 mpc-1 F54D10.7 C35B1.5 pes-8 hlh-33 str-32 ZK402.1 Y111B2A.12 gob-1 rbx-1 ZK6.6 zeel-1 K12H6.2 F44E2.4 pgp-14 Y17G9B.2 lin-28 tars-1 Y54G2A.45 ccg-1 ser-5 F48G7.10 hum-2 nhr-278
srh-89 wdr-62 F18A12.7 nspg-9 nssp-90 Y65B4A.2 acdh-3 pqn-35 amx-2 col-133 osm-1 rtfo-1 srlf-3 oac-9 gpn-1 F23B2.7 F28G4.2 C15H9.3 F32E10.9 rrf-2 str-262 trak-1 Y48G1BL.6 madd-3 AH6.17
C13A2.11 Y37E11AL.5 T26E4.3 cest-3 R11F4.3 ZC581.10 gpd-3 Y113G7A.14 R02F11.1 F33A8.4 Y113G7B.28 Y71G12B.23 lpr-4 cyn-7 spig-12 Y57G11C.1144 srv-16 sqt-1 C07D8.5 pdi-2 acdh-8 pes-5 C05C8.7 T19C3.2 F11C1.1
col-103 Y19D10A.6 F58F9.9 T28C6.7 srp-1 dhs-9 flp-32 F37A8.2 sulp-3 bcl-11 lbp-4 nhr-37 F47B3.5 K01A2.9 W04A8.9 cebp-1 unc-86 dlat-1 F44F1.4 Y53F4B.14 str-15 F43D2.3 mrpl-18 srw-41 daf-25
fipr-7 Y39F10A.3 K08H2.5 T27E4.7 T03F1.12 F56H1.3 ZK1320.11 cox-15 B0001.2 nep-15 idpp-14 spia-1 srsx-30 unc-52 fat-5 snb-5 atg-18 drap-1 kin-2 dbd-9 R04D3.3 ins-6 ubc-18 F40H3.3 Y13C8A.1
srbc-31 dmd-6 col-176 F22H10.1 T23G11.4 cysl-1 egl-3 sid-3 sru-9 fzo-1 nfx-1 acer-1 spon-1 Y119C1B.3 K02F3.2 math-44 epic-3 algn-11 Y38H8A.2 ugt-54 F20D6.11 clec-115 nhr-86 C01G10.17 F54D11.3
D2021.4 T12D8.9 tric-1B.2 glna-3 ZC239.6 F41C6.3 fbxb-26 taf-6.1 Y39G10AR.32 drn-1 D1086.2 C05C10.8 K07A1.1 K05F6.8 uri-1 wht-8 arr-1 pmr-1 drr-2 ZK652.8 C17E4.2 M163.10 sre-33 F59A7.7 inx-7
M153.5 bath-45 nhr-7 rgs-6 fbxb-32 nac-2 scc-1 nlp-33 nhr-126 decr-1.1 cls-2 srsx-16 nhr-217 ubc-9 C05C10.5 F10E7.9 Y67A10A.7 T07C12.10 fbxa-162 F20D1.3 C10E2.4 Y48G1C.11 sra-14 ani-3 kin-1
nhr-170 srx-23 cepr-104.2 Y75D11A.2 lelo-3 flh-2 ZK218.4 pro-2 C35C5.8 vha-6 C23H5.15 mdt-30 mlck-1 F23A7.3 C14A11.9 gtnt-52 avr-14 apx-1 daf-5 M163.5 crml-1 glb-24 clec-84 F14H3.15 T07D3.6
F14H3.12 iffb-1 F32A11.1 attf-2 ZC13.2 tsp-14 cat-4 dbt-1 dhhc-6 F14F7.5 ugt-37 F58G1.3 tra-3 srh-21 plr-1 F37B12.3 wsp-1 aff-1 F14D7.1 srt-33 fbxa-189 ztf-25 hecw-1 dhhc-12 ttr-55
F09C6.12 F23H11.7 ztf-7 cts-1 apg-1 T07A5.7 T25F10.3 ZK1067.4 nadk-1 smp-2 srsx-33 T24D5.1 R10E8.8 mfsd-8.3 C26D10.4 pmp-5 F23G4.1 selt-1.1 T20D4.10 T28A11.18 sas-7 W06F12.3 clec-176 aakb-2 copz-1
gtnt-20 T26E3.7 npp-1 sri-32 gtnt-9 his-10 H40L08.2 W03D8.8 C44C1.6 bed-2 F53G2.3 trap-2 fbxc-26 W03D2.9 C52G5.2 Y11D7A.10 C32E8.12 ser-2 T05A12.3 C27C7.7 col-106 srh-18 hex-1 ssp-11 srt-34
lsm-1 F53F1.2 arch-1 F31A3.5 ZC334.7 F55H2.8 atn-1 str-30 sre-32 T24C2.3 ttr-10 C15C6.3 C38C3.7 unc-80 fbxa-107 bath-40 npr-7 rom-4 fbxa-24 nuo-1 M02D8.3 ran-5 srx-6 Y4C6A.4 lon-3
prp-8 M01H9.3 unc-69 C08G9.2 R12G8.1 Y48D7A.1 F23A7.1 srz-6 rpb-5 Y32F6A.5 H08J19.1 R04D3.2 C09G4.4 clec-22 str-87 F55F8.7 nhr-18 Y41D4A.4 mdl-1 lpd-9 F56D6.12 nhr-71 sut-1 srsx-15 fkb-8
M110.10 acp-5 ZK1127.6 rfip-2 mom-2 CC8.2 F19F10.1 nlp-89 T24E12.2 F53B2.5 Y102A5C.36 spp-23 nduc-2 nhr-198 rps-26 sptf-2 R06A10.4 inpp-5K cec-2 lact-1 tgt-2 math-7 Y42H9AR.2 acl-9 C54F6.12
F29G6.1 zipt-3 ccch-1 F31C3.6 lro-1 Y32B12B.2 F55C9.14 C45B11.8 clec-32 phy-2 rml-4 clec-104 ugt-66 wdr-5.3 let-653 spi-1 gpr-158 F45F2.10 F01F1.11 Y71F9AL.10 nas-37 Y48G1BL.7 C54G7.1 F47G3.1 C01A2.6
F59D6.1 ZK792.7 Y41E3.22 F56D6.14 ZC247.2 C30G12.2 Y73C8B.3 T14A8.2 Y79H2A.2 K08E4.4 sri-53 madf-10 fbxb-5 Y47D3A.32 mboa-3 C10A4.9 K09D9.9 F54F12.2 Y105C5B.17 T21H3.1 apy-1 C18H7.5 figo-1 Y53F4B.51 serp-1.1
C53D5.3 cyp-13A4 oac-42 grd-2 lrk-1 col-87 B0250.7 xpo-2 W01F3.2 srd-67 tbb-4 F58G1.2 col-10 T01B7.13 nhr-155 ztf-11 R12C12.6 tmem-132 Y48E1C.1 B0393.8 pugs-9 hmg-6 C27C12.3 sipa-1 ephx-1
Y44A6D.3 fkb-2 col-181 aexr-3 F49H6.12 dap-1 upb-1 cutl-3 mvk-1 ufd-2 K10G4.3 rga-1 tufm-2 Y82E9BL.2 C55B7.10 gly-16 C30G4.4 R10E8.5 B0207.1 C08B6.6 C46G7.1 clec-71 C46C11.4 sac-2 syd-2
rpap-2 irld-24 mog-2 D1022.5 tbg-1 clec-195 C18B2.5 pqn-96 unc-7 Y68A4B.3 K09F5.4 atp-1 B0302.5 C54D10.3 Y22D7AR.12 K09H9.5 Y71G12B.5 sex-1 R01E6.2 Y50E8A.5 C52B9.8 frpr-1 Y73B3A.21 csnk-1 Y43C5B.3
ptr-23 sea-1 C49C8.1 clic-1 F40E12.1 C17E4.10 K09C6.3 C06E2.1 Y82E9BR.3 ubc-20 tmem-24 Y82E9BR.5 ugt-52 eakr-1 fbxb-115 ram-2 C26D10.3 F14D7.2 wac-1.1 sri-65 nol-14 K04F10.2 K10H10.13 acl-2 T19B10.5
hdl-2 sro-1 F55A11.6 spt-4 T26C12.2 nhr-4 ssp-28 spp-18 W02H5.9 F47G3.4 cut-3 K07A1.4 sdz-11 F41C3.8 irld-28 prmt-1 rbm-17 ptr-10 dpt-1 C56A3.4 srlf-33 srz-38 blos-1 F17E9.15 C18H7.10
F56H9.2 smrc-1 egl-38 pigl-1 nhr-38 unc-129 srg-56 C38C3.3 Y55F3AM.21 shk-1 srz-58 C52D10.3 sti-1 sre-55 lmd-4 rep-1 mtm-1 T10C6.15 tag-96 his-14 exos-4.2 rsks-1 ham-1 R07C12.2 R04E5.8
F17C11.13 tsr-2 M03F8.7 F53A9.6 F54D10.5 col-115 grl-11 mdh-1 mrpl-40 tns-1 T23B12.5 T12B5.14 srlf-13 K12H6.4 Y51H7C.12 sar-1 tsp-5 cox-5B hrpa-1 gnrr-2 ints-2 nst-1 T02B11.9 F33D11.6 W03A5.2
glct-6 F47B3.6 npp-4 Y43F8C.3 nhr-95 cht-5 rab-39 sri-15 col-129 C40A11.7 F41G3.6 F12F6.1 ZC506.1 tag-281 Y47D3A.14 F48F7.5 aat-4 nspd-2 K08D8.3 smc-3 D2045.7 Y47G6A.7 sdz-16 nonu-1 ceh-45
tcab-1 ZK945.8 skr-16 dod-24 nduf-6 tram-1 exos-4.1 vps-72 vtip-1 C03H12.1 nas-2 asg-2 nlp-79 gpx-4 ZK39.10 T28C6.5 C01G10.4 C45E5.1 ari-2 fbxa-56 gba-4 Y18D10A.3 mec-14 mip-1 T03E6.9
W06H8.6 gtnt-35 K05C4.10 T05B9.2 T20B12.5 C17F3.3 bath-39 smvt-1 cylc-1 twk-18 sym-1 E03H12.7 sri-78 clc-32 grl-6 ZK512.11 glp-4 abts-1 F27D9.7 B0495.7 rps-14 ZK1320.5 H06H21.11 hpr-17 ints-3
sri-25 nte-1 F37C4.6 pik-1 oac-24 picc-1 nta-1 21ur-14670 gid-7 pars-2 T01D3.3 eat-17 ensa-1 C39B10.4 oac-5 gfat-1 ZC250.2 EGAP2.1 W04C9.2 dbn-1 tbb-1 mob-1 nhr-176 ZK688.7 prx-3
bet-1 C26C6.6 pas-3 T24E12.13 Y71F9AR.2 W03D2.6 mex-1 kin-14 mrpl-55 F26A10.2 F53H4.6 pfd-1 clec-242 C03B8.3 Y6E2A.5 ocr-2 W04H10.6 dgn-2 F01D5.8 sec-61.G srx-32 Y53G8AL.3 K02E11.7 T19D12.6 F54E12.2
W02B3.3 golg-2 acdh-11 C29G2.2 F46F5.12 F48C1.11 far-7 F16G10.13 Y53H1C.3 F14H3.5 F40H3.1 T28C6.10
